microRNA set: GO0006282 regulation of dna repair
Species: Homo sapiens
Database: miEAA, miRWalk GO mature

microRNAs (17):
- hsa-let-7e-5p
- hsa-miR-1-3p
- hsa-miR-100-5p
- hsa-miR-128-3p
- hsa-miR-149-5p
- hsa-miR-16-5p
- hsa-miR-183-5p
- hsa-miR-192-5p
- hsa-miR-193b-3p
- hsa-miR-215-5p
- hsa-miR-221-3p
- hsa-miR-26b-5p
- hsa-miR-375-3p
- hsa-miR-744-5p
- hsa-miR-877-5p
- hsa-miR-92a-3p
- hsa-miR-96-5p
